mitotic nuclear bridge midzone
Nakaseomyces glabratus CBS 138, Gene Ontology annotations

The central region of a mitotic nuclear bridge, distal to the main portions of the daughter nuclei.

Identifier: GO:0140512
Parent terms: is a cellular anatomical structure; part of mitotic nuclear bridge
Child terms with annotated genes: mitotic nuclear bridge midzone membrane domain (5)
Aspect: cellular component
Evidence codes: IEA electronic annotation

Genes annotated directly (1):
- CAGL0G07359g: located in, IEA

Further genes annotated to more specific terms (4):
- CAGL0G00902g
- CAGL0G02211g
- CAGL0H10494g
- CAGL0K06325g
